# nucleate erythrocyte development

Organism: Mus musculus
Source: Gene Ontology annotations
Aspect: biological process
Evidence codes: IBA biological aspect of ancestor

The process aimed at the progression of a nucleate erythrocyte over time, from initial commitment of the cell to a specific fate, to the fully functional differentiated cell.

Genes annotated directly (1):
- Smim1 (small integral membrane protein 1): involved in, IBA

Identifier: GO:0048823
Synonyms: nucleate RBC development; nucleate red blood cell development
Parent terms: is a erythrocyte development; part of nucleate erythrocyte differentiation
